# glomerular visceral epithelial cell differentiation

Organism: Homo sapiens
Source: miEAA, miRPathDB GO Biological process mature

microRNAs (1):
hsa-miR-199a-5p
